# PMC2877394__F1

Organism: Homo sapiens
Source: Harmonizome dataset PFOCR Pathway Figure Associations 2024
Set type: pathway
Association: protein-pathway associations extracted from figures in published literature
Measurement: association by literature curation

ER and SR interactions within mammalian cells (Pathway Figure Optical Character Recognition, )

Genes (8):
ATF6, BCL2, HP, MTOR, STIM1, ULK1, UVRAG, XBP1

Study: PMC2877394
Link: https://pfocr.wikipathways.org/figures/PMC2877394__F1.html
